GO0048469 cell maturation
Homo sapiens, miEAA, miRWalk GO mature

microRNAs (94):
- hsa-let-7a-5p
- hsa-let-7b-5p
- hsa-miR-1-3p
- hsa-miR-101-3p
- hsa-miR-103a-3p
- hsa-miR-106a-5p
- hsa-miR-106b-5p
- hsa-miR-107
- hsa-miR-10a-5p
- hsa-miR-1226-3p
- hsa-miR-124-3p
- hsa-miR-125a-5p
- hsa-miR-125b-5p
- hsa-miR-126-3p
- hsa-miR-128-3p
- hsa-miR-130a-3p
- hsa-miR-130b-3p
- hsa-miR-132-3p
- hsa-miR-133a-3p
- hsa-miR-133b
- hsa-miR-134-5p
- hsa-miR-138-5p
- hsa-miR-140-5p
- hsa-miR-145-5p
- hsa-miR-147a
- hsa-miR-148b-3p
- hsa-miR-149-5p
- hsa-miR-150-5p
- hsa-miR-155-5p
- hsa-miR-15a-5p
- hsa-miR-15b-5p
- hsa-miR-16-5p
- hsa-miR-17-5p
- hsa-miR-181b-5p
- hsa-miR-185-5p
- hsa-miR-18a-3p
- hsa-miR-192-5p
- hsa-miR-193a-5p
- hsa-miR-195-5p
- hsa-miR-197-3p
- hsa-miR-199b-5p
- hsa-miR-19b-1-5p
- hsa-miR-200a-3p
- hsa-miR-200b-3p
- hsa-miR-200c-3p
- hsa-miR-205-5p
- hsa-miR-20a-5p
- hsa-miR-20b-5p
- hsa-miR-21-5p
- hsa-miR-214-3p
- hsa-miR-215-5p
- hsa-miR-221-3p
- hsa-miR-222-3p
- hsa-miR-23a-3p
- hsa-miR-24-3p
- hsa-miR-26b-5p
- hsa-miR-27b-3p
- hsa-miR-296-3p
- hsa-miR-29b-3p
- hsa-miR-29c-3p
- hsa-miR-301a-3p
- hsa-miR-302d-3p
- hsa-miR-30a-5p
- hsa-miR-330-3p
- hsa-miR-331-3p
- hsa-miR-335-5p
- hsa-miR-342-3p
- hsa-miR-346
- hsa-miR-34a-5p
- hsa-miR-34b-3p
- hsa-miR-34b-5p
- hsa-miR-361-5p
- hsa-miR-372-3p
- hsa-miR-373-3p
- hsa-miR-375-3p
- hsa-miR-378a-3p
- hsa-miR-378a-5p
- hsa-miR-383-5p
- hsa-miR-423-5p
- hsa-miR-424-5p
- hsa-miR-503-5p
- hsa-miR-504-5p
- hsa-miR-520g-3p
- hsa-miR-520h
- hsa-miR-524-5p
- hsa-miR-532-3p
- hsa-miR-532-5p
- hsa-miR-615-3p
- hsa-miR-7-5p
- hsa-miR-744-5p
- hsa-miR-9-5p
- hsa-miR-92a-3p
- hsa-miR-93-5p
- hsa-miR-98-5p
